Set: Fetal Development-L2-Heart-Epicardial Fat Cells
Species: Homo sapiens
Database: Enrichr library Azimuth 2023
Set type: marker genes of a cell type
Resource: https://azimuth.hubmapconsortium.org/

Genes (9):
AP000705.7, CFH, ITLN1, RP11-572C15.6, MSLN, SULF1, PLA2G2A, CCDC80, PRG4
